Organism: Homo sapiens
Source: miEAA, GO Annotations indirect mature

microRNAs (12):
hsa-miR-6791-5p, hsa-miR-335-5p, hsa-miR-4292, hsa-miR-6861-5p, hsa-miR-504-5p, hsa-miR-7703, hsa-miR-3620-3p, hsa-miR-198, hsa-miR-29b-1-5p, hsa-miR-555, hsa-miR-4793-3p, hsa-miR-6742-3p

microRNA set: response to interleukin-4 (GO:0070670)
